GO term: regulation of voltage-gated sodium channel activity
Species: Rattus norvegicus
Database: Gene Ontology annotations
Description: Any process that modulates the frequency, rate or extent of voltage-gated sodium channel activity.
Identifier: GO:1905150
Synonyms: regulation of voltage gated sodium channel activity; regulation of voltage-dependent sodium channel activity; regulation of voltage-gated sodium ion channel activity; regulation of voltage-sensitive sodium channel
Parent terms: is a regulation of sodium ion transmembrane transporter activity
Child terms with annotated genes: positive regulation of voltage-gated sodium channel activity (2)
Aspect: biological process
Evidence codes: IDA direct assay; ISS sequence or structural similarity

Genes annotated directly (2):
- Fgf12 (fibroblast growth factor 12): involved in, ISS
- Scn1b (sodium voltage-gated channel beta subunit 1): involved in, IDA PMID:28012039

Further genes annotated to more specific terms (1):
- Fgf13 (fibroblast growth factor 13)
